Disease: African Burkitt's lymphoma
Species: Homo sapiens
Database: DisGeNET, all sources
UMLS: C0343640
Class: Neoplastic Process

Score 0.3 or more (15):
MYC ARID1A ID3 PBX1 PC PIK3R1 RET SMARCA4 TCF3 GNA13 CCT6B FTCD BBC3 SALL3 A4GALT

Score below 0.1, mostly text-mined (21):
PDLIM7, IL10, RBL2, TP53, AICDA, RHOA, BCL6, CCNF, TNFRSF8, EMP1, IL1A, IL6, MSMB, MST1, SPAG9, SEMA3C, TMPRSS13, KDM2B, LMLN, MIR10A, PRB2
